Organism: Homo sapiens
Source: Enrichr library Jensen COMPARTMENTS
Set type: proteins located in a subcellular compartment
Resource: http://compartments.jensenlab.org/

Genes (155):
ABCC8, ABCC9, AKAP6, AKAP9, AMIGO1, ASPH, ATP2A1, CACNA1A, CACNA1B, CACNA1C, CACNA1D, CACNA1E, CACNA1F, CACNA1G, CACNA1H, CACNA1I, CACNA1S, CACNA2D1, CACNA2D2, CACNA2D3, CACNA2D4, CACNB1, CACNB2, CACNB3, CACNB4,
CACNG1, CACNG2, CACNG3, CACNG4, CACNG6, CACNG7, CACNG8, CAMK2D, CASQ2, CATSPER1, CATSPER2, CATSPER3, CATSPER4, CATSPERB, CATSPERD, CATSPERE, CATSPERG, CNGB1, CNTN2, CNTNAP1, CNTNAP2, CTTN, DPP6, FKBP1B, HCN2,
HERPUD1, HSPA2, HTR3A, HTR3B, KCNA1, KCNA10, KCNA2, KCNA3, KCNA4, KCNA5, KCNA6, KCNA7, KCNAB1, KCNAB2, KCNB1, KCNB2, KCNC1, KCNC2, KCNC3, KCNC4, KCND1, KCND2, KCND3, KCNE1, KCNE2,
KCNE3, KCNE5, KCNF1, KCNG1, KCNG2, KCNG3, KCNG4, KCNH1, KCNH2, KCNH4, KCNIP1, KCNIP2, KCNIP3, KCNIP4, KCNJ11, KCNJ14, KCNJ16, KCNJ2, KCNJ3, KCNJ4, KCNJ5, KCNJ6, KCNJ8, KCNK1, KCNK2,
KCNK4, KCNK6, KCNMA1, KCNMB1, KCNMB2, KCNMB3, KCNMB4, KCNN4, KCNQ1, KCNQ2, KCNQ3, KCNQ4, KCNQ5, KCNS1, KCNS2, KCNS3, KCNT1, KCNT2, KCNU1, KCNV1, KCNV2, LRRC26, MCU, MCUB, MICU1,
MICU2, PDE4D, PKD1L1, PKD2L1, PRKACA, PTPA, RYR1, RYR2, RYR3, SCN10A, SCN11A, SCN1A, SCN1B, SCN2A, SCN2B, SCN3A, SCN3B, SCN4A, SCN4B, SCN5A, SCN7A, SCN8A, SCN9A, SCNN1A, SCNN1B,
SCNN1G, SMDT1, STX1A, TRPC4, TRPC5

Gene set: Cation channel complex
